RP11-51M18.1
Homo sapiens, miEAA, NPInter mature

microRNAs (19):
- hsa-miR-372-3p
- hsa-miR-520b-3p
- hsa-miR-302e
- hsa-miR-520d-5p
- hsa-miR-301b-3p
- hsa-miR-3666
- hsa-miR-454-3p
- hsa-miR-130a-3p
- hsa-miR-4295
- hsa-miR-301a-3p
- hsa-miR-520e-3p
- hsa-miR-6088
- hsa-miR-130b-3p
- hsa-miR-373-3p
- hsa-miR-520c-3p
- hsa-miR-302b-3p
- hsa-miR-302d-3p
- hsa-miR-302a-3p
- hsa-miR-520a-5p
